Organism: Xenopus laevis
Source: Alliance of Genome Resources disease annotations
Evidence codes: IEA electronic annotation

Associated genes (2):
- epo.L (erythropoietin L homeolog): implicated via orthology, IEA based on EPO (Hsa)
- epo.S (erythropoietin S homeolog): implicated via orthology, IEA based on EPO (Hsa)

Disease: familial erythrocytosis 5
A primary polycythemia characterized by autosomal dominant inheritance that has material basis in heterozygous mutation in the EPO gene on chromosome 7q21.
Identifier: DOID:0080290
Synonyms: ECYT5
Parent terms: is a autosomal dominant disease; is a primary polycythemia
